mRNA N1-methyladenosine dioxygenase activity
Bos taurus, Gene Ontology annotations

Catalysis of the oxidative demethylation of N1-methyladenosine RNA, with concomitant decarboxylation of 2-oxoglutarate and releases oxidized methyl group on N1-methyladenosine as formaldehyde.

Identifier: GO:1990930
Parent terms: is a oxidative RNA demethylase activity
Aspect: molecular function
Evidence codes: IEA electronic annotation; ISS sequence or structural similarity

Genes annotated directly (1):
- ALKBH3 (alkB homolog 3, alpha-ketoglutarate dependent dioxygenase): enables, IEA; ISS
